ALOX15 (Homo sapiens): relations recorded in curated interaction databases

ALOX15 interacts with DCAF10 (BioGRID) [PMID 33961781]; DDX19B (IntAct/BioGRID) [PMID 26186194, 28514442]; MBNL1 (BioGRID) [PMID 33961781]; PEBP1 (IntAct/DIP/BioGRID) [PMID 21831839]; PRKDC (BioGRID) [PMID 18785202]; RAF1 (DIP) [PMID 21831839]; SARAF (BioGRID) [PMID 33961781]; SSBP2 (BioGRID) [PMID 33961781]; TIMM29 (IntAct/BioGRID) [PMID 28514442, 33961781]; USP48 (BioGRID) [PMID 36607699].